vitamin K biosynthetic process
Sus scrofa, Gene Ontology annotations

The chemical reactions and pathways resulting in the formation of any of the forms of vitamin K, quinone-derived vitamins which are involved in the synthesis of blood-clotting factors in mammals.

Identifier: GO:0042371
Synonyms: vitamin K anabolism; vitamin K biosynthesis; vitamin K formation; vitamin K synthesis
Parent terms: is a ketone biosynthetic process; is a fat-soluble vitamin biosynthetic process; is a vitamin K metabolic process
Aspect: biological process
Evidence codes: IBA biological aspect of ancestor; IEA electronic annotation

Genes annotated directly (1):
- UBIAD1 (UbiA prenyltransferase domain containing 1): involved in, IBA; IEA
